Organism: Mus musculus
Source: Mouse Genome Informatics, Mammalian Phenotype annotations of single-gene genotypes

Genes whose perturbation gives this phenotype (4):
- Dlx5 (distal-less homeobox 5): Dlx5<tm1Jlr>/Dlx5<tm1Jlr> PMID:10433912
- Pstpip2 (proline-serine-threonine phosphatase-interacting protein 2): Pstpip2<cmo>/Pstpip2<cmo> PMID:16122996
- Enpp1 (ectonucleotide pyrophosphatase/phosphodiesterase 1): Enpp1<ttw-Ham>/Enpp1<ttw-Ham> PMID:24770645
- Bmp5 (bone morphogenetic protein 5): Bmp5<se>/Bmp5<se>

Further genes annotated to more specific terms (2):
Edil3 Lamc2

Phenotype: abnormal outer ear cartilage morphology
any structural anomaly of the elastic cartilage components of the auricles and/or external acoustic meatus
Identifier: MP:0030422
Synonyms: abnormal external ear cartilage morphology
Parent terms: is a abnormal outer ear morphology; is a abnormal elastic cartilage morphology
Child terms with annotated genes: abnormal pinna cartilage morphology (2)
